# male organism

Organism: Drosophila melanogaster
Source: Alliance of Genome Resources curated wild-type expression
Further genes annotated only to more specific terms: 1747

Gonochoristic organism that can produce male gametes.

Genes expressed here (1):
- bond (james bond): (adult stage, RT-PCR) PMID:26369287

Identifier: FBbt:00007004
Parent terms: is a organism
Child terms with annotated genes: metatarsus of male prothoracic leg (3); adult doublesex pC1 (male) neuron (4); adult doublesex pC2 (male) neuron (2); adult doublesex pCd (male) neuron (4); adult doublesex SN (male) neuron (2); adult abdominal doublesex (male) neuron (4); male-specific anatomical entity (1742); descending neuron of the posterior brain DNp13 (male) (1); adult SMPad1 (male) lineage clone (2); adult CREa1 (male) lineage clone (1); male genital primordium (male) (5); adult fruitless aSP4 (male) neuron (3); adult fruitless aDT-d (male) neuron (1); adult fruitless aDT-e (male) neuron (1); adult fruitless aIP-c (male) neuron (1); adult fruitless aIP-e (male) neuron (1); adult fruitless aSP-b (male) neuron (1); adult fruitless aSP-f (male) neuron (2); adult fruitless aSP-g (male) neuron (2); adult fruitless aSP-i (male) neuron (1); adult fruitless aSP-k (male) neuron (1); adult fruitless pIP-a (male) neuron (1); adult fruitless pIP-e (male) neuron (3); adult fruitless pMP-a (male) neuron (1); adult fruitless pMP-b (male) neuron (1); adult fruitless pMP-f (male) neuron (1); adult fruitless vAB3 (male) neuron (2); adult fruitless vPR6 (male) neuron (1)
